Regulator (lncRNA or gene): Olfr29-ps1
Species: Homo sapiens
Database: LncTarD

Positively regulated targets (1):
- MYD88 (MYD88 innate immune signal transduction adaptor): Cancer, ceRNA(miR-214-3p), cell differentiation(+); PMID 30914411
